# T cell differentiation in thymus

Organism: Mus musculus
Source: miEAA, miRPathDB GO Biological process mature

microRNAs (1):
mmu-miR-3078-5p
